Organism: Mus musculus (genes given as human orthologs)
Source: Harmonizome dataset MPO Gene-Phenotype Associations
Set type: phenotype
Association: gene-phenotype associations from phenotyping studies of knockout mice
Measurement: association by various assays depending on phenotype

Genes (60):
AFP, AGTR2, AHRR, AR, ARL6IP5, BRCA2, CACFD1, CCL13, CD34, CDKN1B, CDKN2A, CEBPB, CYP1A2, CYP1B1, CYP2E1, DEK, EPHX1, FGF22, FOXN1, FZR1, HCST, HIPK1, HRAS, IER3, IL12B,
IL1R1, IL23A, IL6, IL6R, ITGB1, MGAT3, MIF, MMP1, MMP11, MMP19, MPG, MYD88, NEU3, PIK3CA, PLA2G4A, PLCE1, PTGER1, PTGER2, PTGER4, PTGS2, PTP4A3, PTPRJ, PVR, RALGDS, SKIL,
SPP1, STAG1, TERC, TERT, TIAM1, TLR4, TNF, TP53, TREM1, TRIM27

Set: decreased incidence of tumors by chemical induction
lower than normal frequency of tumor incidence induced by one or more chemical carcinogens or mutagens (Mammalian Phenotype Ontology, MP_0004502)
Link: http://www.informatics.jax.org/searches/Phat.cgi?id=MP:0004502
